Organism: Mus musculus
Source: Gene Ontology annotations
Aspect: molecular function
Evidence codes: IEA electronic annotation; ISO sequence orthology

Genes annotated directly (1):
- Nqo2: enables, IEA; ISO

GO term: dihydronicotinamide riboside quinone reductase activity
Catalysis of the reaction: 1-(beta-D-ribofuranosyl)-1,4-dihydronicotinamide + a quinone = 1-(beta-D-ribofuranosyl)nicotinamide + a hydroquinone.
Identifier: GO:0001512
Synonyms: ribosyldihydronicotinamide dehydrogenase (quinone) activity
Parent terms: is a oxidoreductase activity, acting on diphenols and related substances as donors
